Transcription factor: SOX3 (SRY-box transcription factor 3)
Species: Homo sapiens
Database: ChEA3 tissue library, retina
Content: genes co-expressed with the factor in samples of this tissue

Co-expressed genes (300):
FNDC5, CRABP1, KLHL14, DACH2, SEZ6L, ZCCHC12, CBLN2, NOVA2, CD200, MLLT11, FXYD6, ELAVL3, STMN2, ISL1, NSG1, TMSB15A, CACNG4, DCX, STMN4, TMEM121B, SNN, TCEAL7, PAK5, ABAT, CDH20,
FGFBP3, SLC37A1, RTN1, NKAIN1, HTATSF1, POU2F2, ADAM11, ONECUT2, ZNF423, CD24, MAGEE2, TMEM35A, MAP6, GABRA3, CHRNB3, DIPK1C, GNG2, GAP43, C14orf132, PJA1, ISLR2, SHISA7, GDAP1L1, SYT7, CRMP1,
TUBA1A, ATL1, TEKT1, REEP1, SLC7A3, NUDT11, ZNF521, EBF3, MAPT, PRRT2, KIF5C, DPYSL5, DCLK1, TAC1, SYT4, CLEC18B, SIT1, NXF4, INA, SBK1, OLFM1, HMGN2P15, SLC7A10, MEIS3, DNMT3B,
PAK3, KCNQ2, NAGK, CDK5R1, RIMS3, FYN, GPR173, LPAR2, CELF5, RND2, NCAN, SHD, SMIM18, PIP4K2B, VANGL2, SEPTIN3, RP11-57G22.1, SEPTIN6, LRRC55, NHLH2, KLHL1, TFAP2D, RFPL4B, TMEM178A, ASTN1,
GABBR1, GALP, TMEM169, INPP5F, MSTN, CPXM1, ATAT1, FAM131B, PSD2, XPR1, HRC, ATXN7L3B, ELAVL2, P2RX3, NALF2, PKIA, MAGED4B, SHISA6, DPYSL3, POU6F2, MSANTD3-TMEFF1, ZIC3, NECAB2, ADAMTS18, BARHL2,
ZNF821, HEY1, ELAVL4, GRM3, NLGN3, PEG3, ANP32A, HCRT, PTPRO, GPRASP3, FSTL4, ZDHHC8BP, ST8SIA2, IGLON5, SLC18A2, ZNF711, JAKMIP2, IRX2, PLCH1, SCUBE3, GTF2IP4, CNR1, LRRN3, STMN1, ATOH7,
ZIK1, ARHGAP33, DLG3, DRP2, MYT1, ZNF512, HMGCS1, ARK2C, FXYD7, CUX2, YPEL1, NHLH1, ONECUT3, PAIP2, CERK, PTCH1, CTD-3018O17.5, ZSWIM5, CLEC4G, TOX, PBX2, MAPK10, S1PR3, RP11-182J1.14, KCTD15,
WASF1, H2BW2, FRRS1L, CALM2, ZKSCAN2, VSTM2B, GDI1, MACROH2A2, VSTM2L, POU4F2, MAGED4, ZC4H2, KIAA0408, CTNND2, TMSB15B, XKR7, TLE6, LYSMD4, CCER2, ZCCHC18, INTS6L, HS3ST5, EBF1, RIT2, DTX4,
RNF10P1, TEX14BP, MTND6P21, FBN3, SSBP3, CNIH2, PNMA3, MSI2, HMGCR, GDPD2, CCNA1, PPP1R16B, DNAI2, B3GALNT1, HCN3, KLF7, ADARB1, TRO, COPG2, UNC5C, FOXN4, RAX, OLIG2, CBFA2T3, ZIC2,
SYT13, GRIA2, SIX3, CTC-278L1.1, NLGN4X, POU4F1, RP11-96L14.8, SVBP, SOX2, CATSPER4, MAPK8, GABBR2, MAPRE2, PCYT1B, MPO, H1-0, MEX3A, CIMIP1, GREB1L, DYNC1I2, ASXL3, SMARCE1, MLN, EOMES, SEMA6A,
JPH4, DNAJB5, CENPVL1, RP11-141O19.1, MATCAP1, CECR2, WSB1, WDR48, ACTL6B, KCNE5, ZNF776, ACVR1B, PLEKHA6, IPMKP1, BCL7A, PNMA1, BRINP2, CASTOR3P, TCEAL5, DNAAF9, CPLX2, CBFA2T2, PAX6, FGF9, TEX26,
CXCR4, DAPL1, MEAF6, TRAPPC13P1, CPNE9, TTYH1, FXYD6-FXYD2, DCC, SLC25A14, ATCAY, TAGLN3, EPHB1, SNCA, SLITRK2, BMERB1, TSTD2, HMGB3, CEP15, CTB-167G5.7, ZNF738, ULK2, TSPYL4, RNF144A, PREX1, MTCYBP21
